regulation of actin filament depolymerization
Gallus gallus, Gene Ontology annotations

Any process that modulates the frequency, rate or extent of the disassembly of actin filaments by the removal of actin monomers from a filament.

Identifier: GO:0030834
Synonyms: regulation of actin depolymerization
Parent terms: is a regulation of actin polymerization or depolymerization; is a regulation of protein depolymerization
Regulates: regulates actin filament depolymerization
Child terms with annotated genes: negative regulation of actin filament depolymerization (29); positive regulation of actin filament depolymerization (7); regulation of barbed-end actin filament capping (4)
Aspect: biological process
Evidence codes: IEA electronic annotation

Genes annotated directly (1):
- SH3BP1 (SH3 domain binding protein 1): involved in, IEA

Further genes annotated to more specific terms (36):
ACTN2, ADD1, ADD2, ADD3, CAPG, CAPZA1, CAPZA2, CAPZA3, CAPZB, CARMIL1, CRACD, FLII, GSN, HSPB1, LIMA1, LMOD1, LMOD2, LMOD3, MTPN, PDXP, PLEK, PLEKHH2, RLTPR, SCIN, SPTB,
SPTBN1, SPTBN2, SVIL, SWAP70, TMOD1, TMOD2, TMOD3, TMOD4, TWF2, VIL1, VILL
